Organism: Mus musculus
Source: Gene Ontology annotations
Aspect: molecular function
Evidence codes: IDA direct assay; IEA electronic annotation; ISO sequence orthology

Genes annotated directly (7):
- Arap1 (ArfGAP with RhoGAP domain, ankyrin repeat and PH domain 1): enables, ISO
- Agt (angiotensinogen): enables, IDA (occurs in caudate nucleus) PMID:9878677; IDA (occurs in pallidum) PMID:9878677; IDA (occurs in accumbens nucleus) PMID:9878677; ISO
- Bdkrb2 (bradykinin receptor, beta 2): enables, IEA; ISO
- Jak2 (Janus kinase 2): enables, ISO; IEA
- Ednrb: enables, ISO; IEA
- Tyk2 (tyrosine kinase 2): enables, ISO
- Arrb2 (arrestin, beta 2): enables, ISO

GO term: type 1 angiotensin receptor binding
Binding to a type 1 angiotensin receptor.
Identifier: GO:0031702
Synonyms: AT1 receptor binding
Parent terms: is a angiotensin receptor binding
